GO term: positive regulation of free ubiquitin chain polymerization
Species: Danio rerio
Database: Gene Ontology annotations
Description: Any process that activates or increases the frequency, rate or extent of free ubiquitin chain polymerization.
Identifier: GO:1904544
Synonyms: up regulation of free ubiquitin chain polymerization; up-regulation of free ubiquitin chain polymerization; upregulation of free ubiquitin chain polymerization
Parent terms: is a positive regulation of protein polymerization; is a regulation of free ubiquitin chain polymerization
Regulates: positively regulates free ubiquitin chain polymerization
Aspect: biological process
Evidence codes: ISS sequence or structural similarity

Genes annotated directly (2):
- ambra1a (autophagy and beclin 1 regulator 1a): involved in, ISS
- ambra1b (autophagy and beclin 1 regulator 1b): involved in, ISS
